# oxidative stress resistance: decreased (copper(II) sulfate)

Organism: Saccharomyces cerevisiae S288C
Source: Saccharomyces Genome Database phenotype annotations

Genes whose perturbation gives this phenotype (3):
- GET3 (guanine nucleotide exchange factor GET3): dominant negative, classical genetics, elevated temperature (37°C) PMID:25242142
- HOG1 (mitogen-activated protein kinase HOG1): null, classical genetics, sensitive to oxidative stress induced by Cu2+ PMID:15341652
- RAS2 (Ras family GTPase RAS2): overexpression, classical genetics, overexpression of the S225 non-phosphorylatable, constitutively active allele of RAS2 results in sig PMID:38002301; overexpression, classical genetics, overexpression of the S225 phosphomimetic, constitutively active allele of RAS2 results in significa PMID:38002301

Parent terms: is a oxidative stress resistance: decreased
